Fetal Development-L2-Stomach-Squamous Epithelial Cells
Homo sapiens, Enrichr library Azimuth 2023

Set type: marker genes of a cell type
Resource: https://azimuth.hubmapconsortium.org/

Genes (9):
- PARD3 (par-3 family cell polarity regulator)
- ANXA1 (annexin A1)
- CSMD1 (CUB and Sushi multiple domains 1)
- RAB11FIP1 (RAB11 family interacting protein 1)
- KRT13 (keratin 13)
- FOS (Fos proto-oncogene, AP-1 transcription factor subunit)
- EGR1 (early growth response 1)
- S100A6 (S100 calcium binding protein A6)
- PDE4D (phosphodiesterase 4D)
